microRNA set: FAM92A1
Species: Homo sapiens
Database: miEAA, NPInter mature

microRNAs (1):
- hsa-miR-708-3p
